detection of oxidative stress
Mus musculus, Gene Ontology annotations

The series of events in which a stimulus indicating oxidative stress is received and converted into a molecular signal.

Identifier: GO:0070994
Parent terms: is a response to oxidative stress
Aspect: biological process
Evidence codes: IMP mutant phenotype

Genes annotated directly (1):
- Park7 (Parkinson disease (autosomal recessive, early onset) 7): involved in, IMP PMID:17766438
